# ZNF589 (zinc finger protein 589)

Organism: Homo sapiens
Source: ChEA3 tissue library, cervix
Content: genes co-expressed with the factor in samples of this tissue

Co-expressed genes (300):
LUC7L3, RP11-562I5.1, SAGE1, GOLGA6L9, CKMT1B, SUGP2, NBPF8, SEC61A2, ZDHHC23, RPS27P25, HOXD10, MRPS25, CKMT1A, SHOX2, ZBTB5, USP32P2, ADAT2, PNISR, ATP7B, TTLL3, UNC5CL, FUBP1, NFE2L3P1, PNN, MTERF2,
RPL32P3, GFOD1, ZRANB2, ARGLU1, RP11-266L9.3, SRSF11, MSH5-SAPCD1, RBM26, ZNF831, KIAA1958, WDR59, SETD5, PRP4K, KHDC4, CDK5RAP3, SEC31B, NKTR, FBXO43, TCERG1, NSUN5P1, RBM6, CTAGE3P, AC024937.6, RP5-875O13.7, SS18L1,
RBM33, DNHD1, GAGE13, DENND11, RNPC3, ZFC3H1, STOX2, SCN1A, AC090945.1, OR4F21, CMTM4, NEU3, TAS2R5, TEX15, RP11-526D8.7, PRPF38B, PDP2, AHSA2P, RP11-304F15.5, CCNYL2, MAT2A, METAP1D, NES, RBM44, PAICSP5,
OTUD3, CPT1B, MRPS18AP1, POLG2, ZSCAN9, TRAF5, WBP1LP8, SYPL2, ACAD8, PLCXD1, SH2D7, ALG9, DIO2, PRKAA2, TAS2R6P, SLC5A6, RP11-77B22.1, NUFIP2, USP32P3, HNRNPDL, AGAP6, IGLVIVOR22-1, SLC2A11, IP6K2, FNBP4,
EPM2AIP1, ARPC4-TTLL3, SNAP25, RAB17, MAGOH2P, VN1R51P, HNRNPA1P16, AMIGO1, FAM219B, PHF7, RBM12B, STIMATE-MUSTN1, RP11-546B8.6, SLC16A6P1, ZFP62, TRIM52, MSTO1, NBPF15, CELF1, ACAD11, SALL4, NR6A1, LHX4, ZBTB39, PON2,
DDX17, VAMP1, PAXBP1, RSAD1, NR2C1, TTC21B, SAGE4P, PTAR1, SLC5A3, RP4-800G7.2, KLHL31, ZNF767P, FRG1FP, SLC25A27, SLC11A2, DDX42, GOLGA2P5, FBXO44, NPRL2, IFT172, UBE2G2, TBC1D3, AC007386.3, PAN2, PTPRM,
HOXC4, SEC22C, DNAJC22, ECEL1, CPSF6, OR4F2P, ZBTB26, MSANTD2, AC026248.1, MSH5, KITLG, CAMK2G, PLCD4, SYNGAP1, BBS1, PTCD3, AC006130.4, ZKSCAN8, LPCAT3, DHRS11, UNC13A, SH3GL2, ZBTB40, USP45, FBLN2,
BCRP6, MYSM1, UBP1, SLC4A9, LAMB2, ZNF587, FBXO22, NEPNP, ZNF621, CRYGS, IGIP, ATP5F1AP10, FBXO9, ZNF749, GBA1LP, CEACAMP1, RP11-777F6.3, TSPO2, CAPRIN2, DCAF8, NPY4R, CDCA7, BRD8, MSTO2P, DGKE,
ZNF248, TTC17, BP-2171C21.6, RP11-619A10.1, CDYL2, GAPDHP76, LIMD1, FBXO41, PPP2R1B, ZNF852, SYT15, PI4KAP1, GUCY2EP, MTCO3P42, C20orf202, CTA-246H3.11, GGTA2P, CRELD1, RP11-203L2.3, TLCD4-RWDD3, RP11-562I5.2, ERCC3, PLEKHA8, CCDC54, RASSF1,
ZNF594, PABPC1L, EZH2, UQCC5, CT45A2, RP11-350E12.4, GSTT2, PURB, STK36, STRADA, RBM5, VHL, FLVCR1, LRP6, AC024560.3, METTL3, ATP6AP1L, GLI1, PAICSP6, TRMT13, FAM229A, FAM227A, PRDM15, EEF1DP5, CTC-360J11.4,
DCAF4L2, RP11-521C10.1, RP11-577H5.1, RP11-318A15.7, TLCD4, CRKL, PTCD2, ZNF847P, PI4KAP2, PURA, PDE7A, CDCA3, ZNF266, HNRNPU, TTC13, SLC25A35, BCKDHB, ELK4, MATCAP1, TEX56P, PFN1P2, MTMR9LP, CTD-2583A14.11, WDR19, ZNF37A,
RP11-573D15.1, RP11-467L19.8, ZNF602P, ZGRF1, MTX3, AOC2, RBAK, CSAD, UBN2, XRCC2, FRG1GP, SLC7A6, EVL, ZNF207, ASIC1, HOXB6, GSTT2B, LPCAT4, FKBP10, NEMP1, TLL1, PIF1, POTEF, AFG3L1P, C4BPB
